Organism: Homo sapiens
Source: Enrichr library CellMarker 2024
Set type: marker genes of a cell type
Resource: http://bio-bigdata.hrbmu.edu.cn/CellMarker/

Genes (20):
TGFBR3, SIX2, NKX6-1, SIX3, KLRG1, CD99, HEPACAM2, TFCP2L1, SMAD9, BMPR1A, PTGDR2, PFKFB2, NPTX2, CDKN1C, PDX1, DLK1, FXYD2, SYT13, PIR, INS

Set: Beta Cell Pancreas Human
